Organism: Homo sapiens
Source: miEAA, NPInter mature

microRNAs (22):
- hsa-miR-6866-3p
- hsa-miR-6893-3p
- hsa-miR-382-5p
- hsa-miR-370-3p
- hsa-miR-224-3p
- hsa-miR-4273
- hsa-miR-186-3p
- hsa-miR-190a-5p
- hsa-miR-103a-2-5p
- hsa-miR-1264
- hsa-miR-493-5p
- hsa-miR-522-3p
- hsa-miR-532-3p
- hsa-miR-455-3p
- hsa-miR-3192-5p
- hsa-miR-613
- hsa-miR-190b-5p
- hsa-miR-744-3p
- hsa-miR-138-2-3p
- hsa-miR-3136-5p
- hsa-miR-4314
- hsa-miR-188-3p

microRNA set: SMYD4
